# PMC7383626 F1

Organism: Homo sapiens
Source: Enrichr library PFOCR Pathways 2023
Set type: genes read from a pathway figure of a published paper
Resource: https://pfocr.wikipathways.org/

Genes (14):
AKT1, ALK, BRAF, EGFR, FGFR3, KRAS, MET, NF1, NRAS, NTRK1, PIK3CA, PTEN, RET, ROS1

Study: PMC7383626
